microRNA set: UBE2B
Species: Homo sapiens
Database: miEAA, miRTarBase mature

microRNAs (71):
- hsa-miR-101-3p
- hsa-miR-103a-3p
- hsa-miR-107
- hsa-miR-1228-3p
- hsa-miR-1251-3p
- hsa-miR-1273h-5p
- hsa-miR-149-3p
- hsa-miR-1825
- hsa-miR-1827
- hsa-miR-214-5p
- hsa-miR-302c-3p
- hsa-miR-30b-3p
- hsa-miR-30c-1-3p
- hsa-miR-30c-2-3p
- hsa-miR-3122
- hsa-miR-3174
- hsa-miR-3190-5p
- hsa-miR-3672
- hsa-miR-3689a-3p
- hsa-miR-3689b-3p
- hsa-miR-3689c
- hsa-miR-377-3p
- hsa-miR-3913-5p
- hsa-miR-3926
- hsa-miR-3942-5p
- hsa-miR-4269
- hsa-miR-4438
- hsa-miR-450a-1-3p
- hsa-miR-4524a-3p
- hsa-miR-4703-5p
- hsa-miR-4715-3p
- hsa-miR-4722-3p
- hsa-miR-4728-5p
- hsa-miR-4740-3p
- hsa-miR-4763-5p
- hsa-miR-4786-5p
- hsa-miR-491-3p
- hsa-miR-5000-5p
- hsa-miR-5089-5p
- hsa-miR-520d-5p
- hsa-miR-520f-3p
- hsa-miR-524-5p
- hsa-miR-548s
- hsa-miR-6089
- hsa-miR-619-5p
- hsa-miR-6504-3p
- hsa-miR-6506-5p
- hsa-miR-6513-5p
- hsa-miR-6514-3p
- hsa-miR-6715b-5p
- hsa-miR-6727-3p
- hsa-miR-6747-3p
- hsa-miR-6778-3p
- hsa-miR-6779-5p
- hsa-miR-6780a-5p
- hsa-miR-6785-5p
- hsa-miR-6788-5p
- hsa-miR-6799-5p
- hsa-miR-6804-3p
- hsa-miR-6808-5p
- hsa-miR-6811-3p
- hsa-miR-6849-3p
- hsa-miR-6864-3p
- hsa-miR-6883-5p
- hsa-miR-6893-5p
- hsa-miR-7106-5p
- hsa-miR-7151-3p
- hsa-miR-769-5p
- hsa-miR-887-5p
- hsa-miR-921
- hsa-miR-940
